Organism: Homo sapiens
Source: Probes & Drugs

Targets (5):
- PFF0160C: inhibitor
- FFP: biochemical pActivity 4.4
- ALDH1A1 (aldehyde dehydrogenase 1 family member A1): biochemical pActivity 4.4
- PYRC: inhibitor
- LMNA (lamin A/C): biochemical pActivity 5.9

Compound: OROTIC ACID
